GO term: sarcomere organization
Species: Canis lupus familiaris
Database: Gene Ontology annotations
Description: The myofibril assembly process that results in the organization of muscle actomyosin into sarcomeres. The sarcomere is the repeating unit of a myofibril in a muscle cell, composed of an array of overlapping thick and thin filaments between two adjacent Z discs.
Identifier: GO:0045214
Synonyms: sarcomere alignment; sarcomere organisation
Parent terms: is a actomyosin structure organization; part of myofibril assembly
Aspect: biological process
Evidence codes: IBA biological aspect of ancestor; IEA electronic annotation

Genes annotated directly: involved in, IEA (14):
A0A8I3PVT0 ACTN2 CASQ2 CSRP1 CSRP2 FLII LMOD2 MYBPC1 MYBPHL MYH7 MYOM2 MYPN PLEC SIX4

Genes annotated directly: involved in, IBA; IEA (14):
- CSRP3 (cysteine and glycine rich protein 3)
- FHOD3 (formin homology 2 domain containing 3)
- IGSF22 (immunoglobulin superfamily member 22)
- MYBPC2 (myosin binding protein C2)
- MYBPC3 (myosin binding protein C3)
- MYBPH (myosin binding protein H)
- MYOM1 (myomesin 1)
- MYOM3 (myomesin 3)
- MYOZ2 (myozenin 2)
- TNNT1 (troponin T1, slow skeletal type)
- TNNT2 (troponin T2, cardiac type)
- TNNT3 (troponin T3, fast skeletal type)
- TTN (titin)
- WDR1 (WD repeat domain 1)

Genes annotated directly: involved in, IBA (4):
MYLK3, MYOZ3, A0A8I3PEZ2, A0A8I3ML75
